EVL
Danio rerio, FishEnrichr library Phenotype GeneRIF

Set type: genes linked to the term through PubMed papers that mention both

Genes (10):
- klf2b (KLF transcription factor 2b)
- epcam (epithelial cell adhesion molecule)
- cldne (claudin e)
- cfl1l (cofilin 1 (non-muscle), like)
- irf6 (interferon regulatory factor 6)
- myh10 (myosin, heavy chain 10, non-muscle)
- klf17 (KLF transcription factor 17)
- pou5f3 (POU domain, class 5, transcription factor 3)
- klf2a (KLF transcription factor 2a)
- chuk (component of inhibitor of nuclear factor kappa B kinase complex)
